Regulator (lncRNA or gene): ENST00000602558.1
Species: Homo sapiens
Database: LncTarD

Negatively regulated targets (1):
- ABCG1 (ATP binding cassette subfamily G member 1): Atherosclerosis, interact with protein, cholesterol homeostasis(+); PMID 31003090
